# neuron projection regeneration

Organism: Canis lupus familiaris
Source: Gene Ontology annotations
Aspect: biological process
Evidence codes: IBA biological aspect of ancestor; IEA electronic annotation

The regrowth of neuronal processes such as axons or dendrites in response to their loss or damage.

Genes annotated directly (1):
- OMG (oligodendrocyte myelin glycoprotein): involved in, IBA; IEA

Further genes annotated to more specific terms (4):
LOC609612, CSPG5, GAP43, NREP

Identifier: GO:0031102
Parent terms: is a regeneration; is a neuron projection development; is a cellular response to stress
Child terms with annotated genes: axon regeneration (4)
